Organism: Danio rerio
Source: FishEnrichr library GO Biological Process 2018
Set type: genes annotated to a Gene Ontology biological process

Genes (9):
- zgc:136908 (zgc:136908)
- snx14 (sorting nexin 14)
- epg5 (ectopic P-granules 5 autophagy tethering factor)
- vcp (valosin containing protein)
- spns1 (SPNS lysolipid transporter 1, lysophospholipid)
- lix1 (limb and CNS expressed 1)
- lix1l (limb and CNS expressed 1 like)
- atp6v0a1a (ATPase H+ transporting V0 subunit a1a)
- pym1 (PYM homolog 1, exon junction complex associated factor)

Set: protein complex disassembly (GO:0043241)
